# negative regulation of Wnt protein secretion

Organism: Bos taurus
Source: Gene Ontology annotations
Aspect: biological process
Evidence codes: ISS sequence or structural similarity

Any process that stops, prevents, or reduces the frequency, rate or extent of the controlled release of a Wnt protein from a cell.

Genes annotated directly (1):
- OPRM1 (opioid receptor mu 1): involved in, ISS

Identifier: GO:0061358
Parent terms: is a negative regulation of cell communication; is a negative regulation of signaling; is a negative regulation of protein secretion; is a regulation of Wnt protein secretion
Regulates: negatively regulates Wnt protein secretion
